Organism: Macaca mulatta
Source: Gene Ontology annotations
Aspect: biological process
Evidence codes: IEA electronic annotation

Genes annotated directly: involved in, IEA (4):
PICALM, ADIPOQ, B2M, APOC1

Further genes annotated to more specific terms (12):
- ANKRD13A (ankyrin repeat domain 13A)
- ANKRD13B (ankyrin repeat domain 13B)
- ANKRD13D (ankyrin repeat domain 13D)
- ANXA2 (annexin A2)
- LRPAP1 (LDL receptor related protein associated protein 1)
- NECAB2 (N-terminal EF-hand calcium binding protein 2)
- NEU3 (neuraminidase 3)
- PCSK9 (proprotein convertase subtilisin/kexin type 9)
- SDCBP (syndecan binding protein)
- UBQLN2 (ubiquilin 2)
- UNC119 (unc-119 lipid binding chaperone)
- WDR54 (WD repeat domain 54)

GO term: negative regulation of receptor-mediated endocytosis
Any process that stops, prevents, or reduces the frequency, rate or extent of receptor mediated endocytosis, the uptake of external materials by cells, utilizing receptors to ensure specificity of transport.
Identifier: GO:0048261
Synonyms: down regulation of receptor mediated endocytosis; down-regulation of receptor mediated endocytosis; downregulation of receptor mediated endocytosis; negative regulation of receptor mediated endocytosis
Parent terms: is a negative regulation of endocytosis; is a regulation of receptor-mediated endocytosis
Regulates: negatively regulates receptor-mediated endocytosis
Child terms with annotated genes: negative regulation of receptor internalization (10); negative regulation of clathrin-dependent endocytosis (3); negative regulation of receptor-mediated endocytosis involved in cholesterol transport (1)
